TG(18:2(9Z,12Z)/20:4(5Z,8Z,11Z,14Z)/20:3n6)
Homo sapiens, Harmonizome dataset HMDB Metabolites of Enzymes

Link: http://www.hmdb.ca/metabolites/HMDB52684
Set type: metabolite
Association: protein-metabolite associations by manual literature curation
Measurement: association by literature curation

Genes (34):
- APOA1 (apolipoprotein A1)
- APOA4 (apolipoprotein A4)
- APOA5 (apolipoprotein A5)
- APOB (apolipoprotein B)
- APOC3 (apolipoprotein C3)
- APOE (apolipoprotein E)
- CD36 (CD36 molecule (CD36 blood group))
- CEL (carboxyl ester lipase)
- CES1 (carboxylesterase 1)
- CETP (cholesteryl ester transfer protein)
- CPT1A (carnitine palmitoyltransferase 1A)
- CPT1B (carnitine palmitoyltransferase 1B)
- CPT2 (carnitine palmitoyltransferase 2)
- DGAT1 (diacylglycerol O-acyltransferase 1)
- DGAT2 (diacylglycerol O-acyltransferase 2)
- LIPA (lipase A, lysosomal acid type)
- LIPC (lipase C, hepatic type)
- LIPE (lipase E, hormone sensitive type)
- LIPF (lipase F, gastric type)
- LIPG (lipase G, endothelial type)
- LPL (lipoprotein lipase)
- MGLL (monoglyceride lipase)
- MOGAT1 (monoacylglycerol O-acyltransferase 1)
- MOGAT2 (monoacylglycerol O-acyltransferase 2)
- MOGAT3 (monoacylglycerol O-acyltransferase 3)
- MTTP (microsomal triglyceride transfer protein)
- P4HB (prolyl 4-hydroxylase subunit beta)
- PLB1 (phospholipase B1)
- PNLIP (pancreatic lipase)
- PNLIPRP1 (pancreatic lipase related protein 1)
- PNLIPRP2 (pancreatic lipase related protein 2 (gene/pseudogene))
- PNPLA3 (patatin like domain 3, 1-acylglycerol-3-phosphate O-acyltransferase)
- PNPLA4 (patatin like domain 4, phospholipase and triacylglycerol lipase)
- SLC27A1 (solute carrier family 27 member 1)
